microcin transmembrane transporter activity
Escherichia coli K-12, Gene Ontology annotations

Enables the transfer of a microcin from one side of a membrane to the other.

Identifier: GO:0015638
Synonyms: microcin uptake permease activity
Parent terms: is a xenobiotic transmembrane transporter activity
Aspect: molecular function
Evidence codes: IDA direct assay; IMP mutant phenotype

Genes annotated directly (1):
- sbmA (peptide antibiotic/peptide nucleic acid transporter): enables, IMP PMID:7768835

Complexes and other annotated entities (1):
- Peptide ABC transporter complex: enables, IDA PMID:17873039
